# MEPHENTERMINE SULFATE

Organism: Homo sapiens
Source: Harmonizome dataset DGIdb Drug Targets 2026
Set type: drug
Association: protein-drug associations by data aggregation and curation
Measurement: association by data aggregation

Genes (9):
- ADRB3 (adrenoceptor beta 3)
- ADRA2B (adrenoceptor alpha 2B)
- ADRA1B (adrenoceptor alpha 1B)
- ADRA1D (adrenoceptor alpha 1D)
- ADRA2A (adrenoceptor alpha 2A)
- ADRA2C (adrenoceptor alpha 2C)
- ADRB1 (adrenoceptor beta 1)
- ADRA1A (adrenoceptor alpha 1A)
- ADRB2 (adrenoceptor beta 2)

Link: https://dgidb.org/results?searchType=drug&searchTerms=MEPHENTERMINE SULFATE
